Gene list: CS/DS degradation
Species: Homo sapiens
Database: Harmonizome dataset Reactome Pathways 2014
Link: http://www.reactome.org/PathwayBrowser/#/R-HSA-2024101
Set type: pathway

Genes (14):
ARSB, BCAN, BGN, CSPG4, CSPG5, DCN, HEXA, HEXB, HYAL1, HYAL3, IDS, IDUA, NCAN, VCAN
